Organism: Rattus norvegicus
Source: Wikipathways, Enrichment Map gene sets

Genes (8):
- G6pd (glucose-6-phosphate dehydrogenase)
- Kif1b (kinesin family member 1B)
- Pgd (phosphogluconate dehydrogenase)
- Pgls (6-phosphogluconolactonase)
- Rpe (ribulose-5-phosphate-3-epimerase)
- Rpia (ribose 5-phosphate isomerase A)
- Taldo1 (transaldolase 1)
- Tkt (transketolase)

Pathway: Pentose phosphate pathway
Identifier: WP282
